microRNA set: Eczema Herpeticum
Species: Homo sapiens
Database: miEAA, HMDD precursor

microRNAs (1):
hsa-mir-146a
